# Sotos syndrome

Organism: Xenopus laevis
Source: Alliance of Genome Resources disease annotations
Evidence codes: IEA electronic annotation

A syndrome that occurs rarely and is characterized by excessive physical growth during the first 2 to 3 years of life and that has material basis in heterozygous mutation in the NSD1 gene or deletion in the chromosome region 5q35 that includes the NSD1 gene.

Associated genes (2):
- nsd1.L (nuclear receptor binding SET domain protein 1 L homeolog): implicated via orthology, IEA based on NSD1 (Hsa)
- nsd1.S (nuclear receptor binding SET domain protein 1 S homeolog): implicated via orthology, IEA based on NSD1 (Hsa)

Identifier: DOID:0112103
Synonyms: cerebral gigantism; cerebral gigantisms; chromosome 5q35 deletion syndrome; NSD1-RELATED CONDITION; NSD1-RELATED DISORDERS; Soto's syndrome
Parent terms: is a autosomal dominant disease; is a chromosomal disease; is a syndrome; is a Multiple Abnormalities
